GO term: hydrolase activity, acting on carbon-nitrogen (but not peptide) bonds, in linear amides
Species: Danio rerio
Database: Gene Ontology annotations
Description: Catalysis of the hydrolysis of any non-peptide carbon-nitrogen bond in a linear amide.
Identifier: GO:0016811
Parent terms: is a hydrolase activity, acting on carbon-nitrogen (but not peptide) bonds
Child terms with annotated genes: peptide-N4-(N-acetyl-beta-glucosaminyl)asparagine amidase activity (1); N-acetylglucosaminylphosphatidylinositol deacetylase activity (1); N4-(beta-N-acetylglucosaminyl)-L-asparaginase activity (1); amidase activity (4); aminoacylase activity (6); arylformamidase activity (1); glutaminase activity (7); N-acetylglucosamine-6-phosphate deacetylase activity (1); N-acetylmuramoyl-L-alanine amidase activity (1); N-acylsphingosine amidohydrolase activity (3); fatty acid amide hydrolase activity (2); aspartoacylase activity (1); protein-malonyllysine demalonylase activity (2); protein deglycase activity (1); tubulin deacetylase activity (1); adenosine 5'-monophosphoramidase activity (1); acetylputrescine deacetylase activity (1); acetylspermidine deacetylase activity (1); omega-amidase activity (1); protein-glutamine glutaminase activity (1); protein-N-terminal glutamine amidohydrolase activity (1); histone deacetylase activity, hydrolytic mechanism (9); protein decrotonylase activity (2); protein de-2-hydroxyisobutyrylase activity (1); protein asparagine deamidase activity (3)
Aspect: molecular function
Evidence codes: IBA biological aspect of ancestor; IDA direct assay; IEA electronic annotation; ISS sequence or structural similarity

Genes annotated directly (4):
- aspa (aspartoacylase): enables, IEA; IBA
- pm20d1.1 (peptidase M20 domain containing 1, tandem duplicate 1): enables, ISS; IBA; IEA
- pm20d1.2 (peptidase M20 domain containing 1, tandem duplicate 2): enables, ISS; IBA; IEA
- uraha (urate (5-hydroxyiso-) hydrolase a): enables, IDA PMID:16952372; ISS PMID:16462750

Genes annotated directly: enables, IEA (4):
acy3.1, acy3.2, nit2, ntaq1

Further genes annotated to more specific terms (42):
- asah2 (N-acylsphingosine amidohydrolase 2)
- pter (phosphotriesterase related)
- qrsl1 (glutaminyl-tRNA amidotransferase subunit QRSL1)
- hdac1 (histone deacetylase 1)
- glsb (glutaminase b)
- ntan1 (N-terminal asparagine amidase)
- hdac10 (histone deacetylase 10)
- park7 (parkinson protein 7)
- pglyrp6 (peptidoglycan recognition protein 6)
- hdac8 (histone deacetylase 8)
- si:dkey-103j14.5 (si:dkey-103j14.5)
- hdac4 (histone deacetylase 4)
- amdhd2 (amidohydrolase domain containing 2)
- sirt2 (sirtuin 2 (silent mating type information regulation 2, homolog) 2 (S. cerevisiae))
- hdac9b (histone deacetylase 9b)
- sirt5 (sirtuin 5)
- gls2b (glutaminase 2b (liver, mitochondrial))
- glsl (glutaminase like)
- faah2b (fatty acid amide hydrolase 2b)
- ngly1 (N-glycanase 1)
- acy1 (aminoacylase 1)
- hdac7a (histone deacetylase 7a)
- faah2a (fatty acid amide hydrolase 2a)
- cited1 (Cbp/p300 interacting transactivator with ED-rich tail 1)
- asrgl1 (asparaginase and isoaspartyl peptidase 1)
- si:ch211-256m1.8 (si:ch211-256m1.8)
- ctps1a (CTP synthase 1a)
- hdac5 (histone deacetylase 5)
- hdac3 (histone deacetylase 3)
- acer3 (alkaline ceramidase 3)
- cad (carbamoyl-phosphate synthetase 2, aspartate transcarbamylase, and dihydroorotase)
- pigl (phosphatidylinositol glycan anchor biosynthesis, class L)
- im:6906574 (im:6906574)
- glsa (glutaminase a)
- aspg (asparaginase homolog (S. cerevisiae))
- afmid (arylformamidase)
- zgc:153169 (zgc:153169)
- tgm8 (transglutaminase 8)
- hdac11 (histone deacetylase 11)
- si:dkey-25e12.3 (si:dkey-25e12.3)
- gls2a (glutaminase 2a (liver, mitochondrial))
- acer2 (alkaline ceramidase 2)
